# NEK11

Organism: Homo sapiens
Source: Harmonizome dataset Pathway Commons Protein-Protein Interactions
Set type: interacting protein
Association: protein-protein associations from low-throughput or high-throughput protein-protein interaction data
Measurement: association by data aggregation

NIMA-related kinase 11. This gene encodes a member of the never in mitosis gene A family of kinases. The encoded protein localizes to the nucleoli, and may function with NEK2A in the S-phase checkpoint. The encoded protein appears to play roles in DNA replication and response to genotoxic stress. Alternatively spliced transcript variants have been described.[provided by RefSeq, Mar 2009] (NCBI Entrez Gene Database, 79858)

Genes (196):
MARK3, CDK2, ADCK1, TTN, MARK4, TNFRSF14, CAD, ACVR1B, GAPVD1, SACK1A, CSNK1G3, SIK3, LIMK2, NQO2, PLK4, APP, C2CD5, PKN3, ACOX3, MAP4K5, BTK, G3BP1, JAK1, HSP90AB1, PRKCB,
NLK, EPHB4, BMP2K, CDC25A, AHRR, PIP4K2C, STK4, DCK, CDK1, HCK, TUBA1B, TBKBP1, ACVR1, EPHB2, PRKAA1, ARAF, STK16, WEE1, MAPK9, PRKDC, BRAF, CCNH, HRNR, ABL2, HSP90AA1,
BRD4, MAP4K2, ATP5F1A, CSNK1A1, PRKAB1, NEK2, CDK7, RPS6KA2, COQ8A, ANAPC5, MELK, FYN, KIT, FGFR1, DOK2, CDK9, PAK4, TAOK1, SRRM2, IKBKE, TEC, ATP5F1B, PKMYT1, PRKCQ, PRKAB2,
SRC, SEC16A, CAMK2D, MAP3K3, MAP3K4, ACTB, CSK, TMEM94, ABL1, CDK13, TESK2, MYC, PDE4A, PTPN18, CLK1, ATP5F1C, EIF2AK1, PDPK1, EIF2AK4, MAPK3, PRKCD, MTOR, MAP2K2, PRKCA, AZI2,
EPHB1, CSNK1E, CSNK2B, TNK1, MAP3K11, ALPK3, CHEK1, YES1, HNRNPU, GFPT1, BMPR1A, TNIK, ATF2, RPS6KA3, PRKAA2, AAK1, MAPK1, NEK9, ALDOA, ATAD3B, ADK, PHKG2, SIK2, GSK3A, MAPK14,
GRAMD1A, CAMK2G, BCR, MARK1, RPS6KA4, PTK2B, GAK, PDHA1, AURKB, DYRK1A, LSM14A, SSB, TGFBR1, CDK12, PKN1, NTRK1, MAPK6, FER, EPHA7, MAPK10, ULK3, DCTPP1, RIPK2, SLK, CSNK2A1,
SPEG, CAMKK2, PRKD2, CDK5, RPS6KA1, ANXA2, ACTN4, ADAM28, AP2B1, MAP2K1, JAK2, TANK, LYN, TMX1, MARK2, MLLT1, HIPK1, ACVR2B, LIMK1, DDR1, MNAT1, FRYL, PTK2, NCK2, GSK3B,
TYK2, INPPL1, EIF3J, MAP3K2, ANP32A, TBK1, TNK2, SHC1, AFF4, CAMK2B, DOK1, AP2A1, AP2M1, TAOK3, ANAPC7, CAMK2A, SYK, AURKA, CSNK2A2, BRD3, CSNK1D

Link: http://www.ncbi.nlm.nih.gov/gene/79858
